Organism: Homo sapiens
Source: Enrichr library Elsevier Pathway Collection
Set type: genes taking part in a curated pathway
Resource: http://www.transgene.ru/disease-pathways/

Genes (32):
- CARD8 (caspase recruitment domain family member 8)
- MAPK8 (mitogen-activated protein kinase 8)
- PYCARD (PYD and CARD domain containing)
- IL18 (interleukin 18)
- NLRC4 (NLR family CARD domain containing 4)
- BCL2 (BCL2 apoptosis regulator)
- NOD2 (nucleotide binding oligomerization domain containing 2)
- AIM2 (absent in melanoma 2)
- TLR3 (toll like receptor 3)
- NLRP3 (NLR family pyrin domain containing 3)
- CASP5 (caspase 5)
- CARD9 (caspase recruitment domain family member 9)
- CASP1 (caspase 1)
- PANX1 (pannexin 1)
- TRIP6 (thyroid hormone receptor interactor 6)
- TAB1 (TGF-beta activated kinase 1 (MAP3K7) binding protein 1)
- RIPK2 (receptor interacting serine/threonine kinase 2)
- IL33 (interleukin 33)
- MAP3K7 (mitogen-activated protein kinase kinase kinase 7)
- TAB3 (TGF-beta activated kinase 1 (MAP3K7) binding protein 3)
- TRAF3 (TNF receptor associated factor 3)
- NOD1 (nucleotide binding oligomerization domain containing 1)
- NLRX1 (NLR family member X1)
- MAVS (mitochondrial antiviral signaling protein)
- IL1B (interleukin 1 beta)
- IKBKG (inhibitor of nuclear factor kappa B kinase regulatory subunit gamma)
- TICAM1 (TIR domain containing adaptor molecule 1)
- CASP8 (caspase 8)
- TAB2 (TGF-beta activated kinase 1 (MAP3K7) binding protein 2)
- NAIP (NLR family apoptosis inhibitory protein)
- P2RX7 (purinergic receptor P2X 7)
- NLRP1 (NLR family pyrin domain containing 1)

Gene set: NOD-like Receptors
